Set: TRANSCRIPTIONAL PROFILE OF HUMAN ALVEOLAR MACROPHAGES FROM TB PATIENTS
Species: Homo sapiens
Database: Enrichr library Enrichr Users Contributed Lists 2020
Set type: gene lists contributed by users
Resource: https://maayanlab.cloud/Enrichr

Genes (54):
- AKR1C1 (aldo-keto reductase family 1 member C1)
- AKR1C2 (aldo-keto reductase family 1 member C2)
- AKR1C3 (aldo-keto reductase family 1 member C3)
- AKR1C4 (aldo-keto reductase family 1 member C4)
- CAMP (cathelicidin antimicrobial peptide)
- CCL22 (C-C motif chemokine ligand 22)
- CCL5 (C-C motif chemokine ligand 5)
- CCL8 (C-C motif chemokine ligand 8)
- CCNA1 (cyclin A1)
- CCND1 (cyclin D1)
- CCND2 (cyclin D2)
- CD163 (CD163 molecule)
- CES1 (carboxylesterase 1)
- CES1P1 (carboxylesterase 1 pseudogene 1)
- CHI3L1 (chitinase 3 like 1)
- CHIT1 (chitinase 1)
- CHST15 (carbohydrate sulfotransferase 15)
- COLEC12 (collectin subfamily member 12)
- CRABP2 (cellular retinoic acid binding protein 2)
- CXCL5 (C-X-C motif chemokine ligand 5)
- CXCL6 (C-X-C motif chemokine ligand 6)
- CXCL9 (C-X-C motif chemokine ligand 9)
- CYP27B1 (cytochrome P450 family 27 subfamily B member 1)
- EIF1AX (eukaryotic translation initiation factor 1A X-linked)
- EIF1AY (eukaryotic translation initiation factor 1A Y-linked)
- FGL2 (fibrinogen like 2)
- GAL (galanin and GMAP prepropeptide)
- GBP5 (guanylate binding protein 5)
- HLA-DQB1 (major histocompatibility complex, class II, DQ beta 1)
- HLA-DQB2 (major histocompatibility complex, class II, DQ beta 2)
- HLA-DRB1 (major histocompatibility complex, class II, DR beta 1)
- HLA-DRB3 (major histocompatibility complex, class II, DR beta 3)
- HLA-DRB4 (major histocompatibility complex, class II, DR beta 4)
- HLA-DRB5 (major histocompatibility complex, class II, DR beta 5)
- IDO1 (indoleamine 2,3-dioxygenase 1)
- IL1B (interleukin 1 beta)
- JAKMIP2 (janus kinase and microtubule interacting protein 2)
- LTB (lymphotoxin beta)
- MARCO (macrophage receptor with collagenous structure)
- MCEMP1 (mast cell expressed membrane protein 1)
- MME (membrane metalloendopeptidase)
- MMP7 (matrix metallopeptidase 7)
- MMP9 (matrix metallopeptidase 9)
- OLR1 (oxidized low density lipoprotein receptor 1)
- PLIN2 (perilipin 2)
- PTGDS (prostaglandin D2 synthase)
- RPS4X (ribosomal protein S4 X-linked)
- SLC2A5 (solute carrier family 2 member 5)
- STAT1 (signal transducer and activator of transcription 1)
- STMN1 (stathmin 1)
- TAP1 (transporter 1, ATP binding cassette subfamily B member)
- TGFB1 (transforming growth factor beta 1)
- TSPAN32 (tetraspanin 32)
- UBD (ubiquitin like modifier D)
